# Myosin heavy chains, class XIX (MYO19)

Organism: Homo sapiens
Source: HGNC gene groups

Members (1):
- MYO19 (myosin XIX)

Identifier: HGNC group 1108
Parent terms: subgroup of Myosin heavy chains
